Organism: Homo sapiens
Source: Enrichr library Rare Diseases AutoRIF Gene Lists
Set type: genes associated with a disease
Resource: https://amp.pharm.mssm.edu/geneshot/

Genes (15):
BDNF, CA2, CBLIF, CHAT, CHRND, CHRNE, COLQ, LRP4, MUSK, ORAI1, RAPSN, RYR1, SNAP25, STIM1, TRPC3

Gene set: Myasthenic syndrome congenital associated with acetylcholine receptor deficiency
